Organism: Mus musculus
Source: DoRothEA, low-confidence levels D and E
Confidence scale: A (highest, curated) to E (lowest, predicted from motifs or co-expression)

Confidence E, positive mode of regulation (411):
Ddhd1, Cntrl, B2m, Fnta, Atad2b, Myo1g, Dip2a, Zfp217, Snrnp48, Zbtb37, St8sia4, Phf11c, Dock4, Fas, Trim5, Mill1, Mitd1, Rhoj, N4bp2l1, Vps13c, Spry1, Mx2, Ikzf1, Rps6ka3, Supt20,
Sp100, Rsad2, Trank1, Stk4, Trim25, Zfp397, Rbm4, Cers5, Klhl6, Tespa1, Plscr1, Apol6, Spata6l, Elf2, Unc13d, Dyrk2, Apaf1, Inpp4a, Clec2h, Trim30a, Crocc2, Slc43a3, Mast3, Zc3hav1, Ifitm6,
Kcnt2, Hivep1, Cep135, Ndufaf7, Gorab, Gpsm3, Gas2l3, Agtrap, Rasgrf1, Cd74, Ly96, Crlf3, Sectm1b, Nabp1, Trim27, Pcid2, Pou2f2, Ifit2, Dennd4b, Ddx23, Hivep3, Zfp558, Apol11a, 3110001I22Rik, Dhx58,
Dtx3l, Steap4, Fcrl6, Serpinb9c, Rufy3, Slfn5, Tlr6, Map3k7, Plscr2, Rnf213, Zfp62, Nmi, Hapln3, Parp12, Cep162, Pced1a, Ttll3, Clec2d, Atm, Ikbkb, Cyth4, Dock10, Lpar6, Slfn1, Lipt1,
Papolg, Ints4, Gca, Mcub, Rigi, Prrc2c, Dtwd1, Serpinb9f, Fchsd1, Hgf, Psmb9, Bicd1, Alpk1, Resf1, Zfp78, Dmtf1, Ptpn2, Utp6, Trim56, Rbm12b1, Pphln1, Invs, Ifi208, Zfp638, Pcdhgc5,
Tmem140, Helz2, Ifi35, Ttbk2, Trim30c, Nol8, Wipf1, Parp9, Tymp, Trim75, Mill2, Fmnl1, Apol10b, Tep1, Tcaf2, Clec2e, Serpinb9h, Cd48, Lgals8, Erap1, Gab3, Creb1, Ptbp3, Kbtbd2, Tap1,
Cd80, Elk4, Sipa1, Lap3, Arglu1, Kynu, Phf11d, Rasa2, Pacc1, Zfp90, Cd40, 2700049A03Rik, Irf9, D030056L22Rik, Scaf11, Csf2rb, Supt7l, Gimap3, Phactr1, Clec2i, Trmt10b, Samd9l, Gbp2, Pgghg, Fam149b,
Sel1l3, Med28, Max, H2-Q5, Disc1, Morc3, Btn2a2, Prr3, Cd274, Ifit3, Ifitm2, Cgas, Rad51d, Ifitm3, Prpf38a, Dmtf1l, Clstn3, Git2, Dock2, Helb, Napb, Ctdsp2, Ifi213, Casp7, Fkbp15,
Inpp5d, Ints8, Arhgap25, Cep170, Top3a, Sp1, Gbp2b, Col4a4, Slc25a37, Trim69, Trafd1, Cybc1, Polr3d, Erich1, Trim30d, Tap2, Setdb1, Il10rb, Spred1, Dram2, Crbn, Rbm12b2, Trim38, Pik3cd, Ralgapa2,
Csf2rb2, Engase, Pygl, Mllt6, Pml, Casp1, Birc3, Mctp1, Arhgap15, Tnfsf10, Atp11c, Tshz2, Ralgds, Lcp1, Gimap5, Mbd4, Tgif2, Sectm1a, Epsti1, Ifi44l, Fyb1, Stk3, Gga2, Traf3ip3, Ccr7,
Ifi44, Cdc42se1, Slfn2, Dffb, Trim21, Slfn3, Eif2ak2, Eda2r, Cd300a, Colgalt1, 4930503L19Rik, Agap2, Pgs1, Cldn15, Shisa5, Mosmo, Nsd3, Limd2, Stat1, Arhgef6, Slc25a19, Evl, Mphosph8, Parp14, Oas2,
Hdx, Rtp4, Ifih1, Oas3, Cd47, Plxnc1, Dtnbp1, Stambpl1, Fam20a, Arl10, Fam111a, Akna, Ube2l6, Nudcd1, Apol9b, Bst2, Pkp4, Flt3l, S100pbp, Clec2g, Gna14, Ifnar1, Acin1, Ankrd44, Serpinb9b,
Apol11b, Sema4f, Parp8, Ifitm1, Abcd4, Apol10a, Mob3c, Ccdc66, Fcgr2b, Xaf1, Atf7ip, L3mbtl3, Ddx60, Limk2, Il7, Phf11b, Mlkl, Kri1, Il33, Jak3, Cdh26, Lcp2, Tmpo, Slamf8, Stk38,
Ksr1, Serpinb9e, Pstpip1, Spidr, Pcdhga6, Rfx5, Dok3, Ifnar2, Irf2, Nin, Fcgr3, Cd37, Itga4, Washc4, Plscr1l1, Ttc14, Msl3, Tnfsf13b, Dpyd, Phykpl, Stim2, Serpinb9d, Lat2, Ncoa7, Gpr65,
Trim12a, Ints6l, Flot2, Sh3kbp1, Adar, Stat2, Phf21a, Ddx55, Serpinb9, Il15, Slc8b1, Lpcat1, Smtnl1, Avil, Trnt1, Ifi214, Gsdmd, Il18bp, Slfn4, Cnot6l, Cfb, Adcy7, Ankrd10, Ciita, Nlrc5,
Polg2, Dcp2, Shfl, Phf11a, Ifit3b, Ifitm7, Cpne8, Tnfsf14, Maml1, Irf1, Rubcnl, Birc2, Ap3m2, H2-T13, Serpinb9g, Slc39a10, Nfya, Trim12c, Tet2, Tlr1, Mx1, Apol9a, Hinfp, Cnot2, Psmb8,
Irf7, Cflar, Tlr5, Zfy2, Zfy1, Cntnap1, Zfp14, Cep85l, Rpp30, Fli1, Hmbox1

Transcription factor: Sp110 (Sp110 nuclear body protein)
